# bundle of His cell action potential

Organism: Homo sapiens
Source: Gene Ontology annotations
Aspect: biological process
Evidence codes: IEA electronic annotation; IMP mutant phenotype

An action potential that occurs in a bundle of His cell.

Genes annotated directly (2):
- SCN5A (sodium voltage-gated channel alpha subunit 5): involved in, IMP PMID:18065446; IEA
- SCN10A (sodium voltage-gated channel alpha subunit 10): involved in, IMP PMID:24998131; IEA

Further genes annotated to more specific terms (3):
CACNA2D1, KCNA5, TRPM4

Identifier: GO:0086043
Synonyms: bundle of His cardiac muscle cell action potential
Parent terms: is a cardiac muscle cell action potential; part of bundle of His cell to Purkinje myocyte signaling
Child terms with annotated genes: membrane depolarization during bundle of His cell action potential (3); membrane repolarization during bundle of His cell action potential (1)
